Relations of Homo sapiens NEBL in curated interaction databases, through Pathway Commons

NEBL interacts with ACAP1 (IntAct/BioGRID) [PMID 32296183]; ACTB (BioGRID) [PMID 34079125]; ACTN3 (BioGRID) [PMID 25416956]; ADSL (BioGRID) [PMID 27684187]; APP (IntAct) [PMID 32814053]; ATXN1 (IntAct) [PMID 32814053]; CCDC125 (IntAct/BioGRID) [PMID 32296183]; CCDC136 (IntAct/BioGRID) [PMID 25416956, 31515488]; CDH1 (BioGRID) [PMID 25468996]; CEP128 (IntAct/BioGRID) [PMID 26638075]; CEP170 (IntAct/BioGRID) [PMID 26638075]; CEP70 (IntAct/BioGRID) [PMID 32296183]; CFTR (IntAct) [PMID 36012204]; CTNNA1 (BioGRID) [PMID 34079125]; CUL3 (BioGRID) [PMID 35563538]; CXADR (BioGRID) [PMID 34079125]; DCTN1 (IntAct/BioGRID) [PMID 26638075]; DHX38 (IntAct/BioGRID) [PMID 28514442]; DNM2 (IntAct) [PMID 32814053]; ESR1 (IntAct/BioGRID) [PMID 31527615]; ESR2 (IntAct/BioGRID) [PMID 21182203, 29509190]; EZR (BioGRID) [PMID 34079125]; FAM9B (IntAct/BioGRID) [PMID 25416956]; FHL3 (BioGRID) [PMID 33961781]; G0S2 (BioGRID) [PMID 33961781].
NEBL interacts with GAPDH (IntAct/BioGRID) [PMID 30021884]; GCHFR (IntAct/BioGRID) [PMID 28514442, 33961781]; GFAP (IntAct) [PMID 32814053]; GLE1 (IntAct) [PMID 32814053]; GMCL1 (IntAct/BioGRID) [PMID 25416956]; GOLGA2 (IntAct/BioGRID) [PMID 25416956, 31515488]; GOLGA6A (IntAct/BioGRID) [PMID 32296183]; HOMER3 (IntAct/BioGRID) [PMID 25416956]; HTT (IntAct) [PMID 32814053]; KDM5C (BioGRID) [PMID 33961781]; KIF14 (BioGRID) [PMID 31586073]; KIF1B (IntAct) [PMID 32814053]; KIF20A (BioGRID) [PMID 31586073]; KIFC3 (IntAct/BioGRID) [PMID 32296183]; LMNA (IntAct) [PMID 32814053]; LZTS2 (IntAct/BioGRID) [PMID 25416956]; MAD1L1 (IntAct/BioGRID) [PMID 25416956, 31515488, 32296183]; MAPT (IntAct) [PMID 35063084]; MED28 (IntAct/BioGRID) [PMID 16964398]; MIPOL1 (IntAct/BioGRID) [PMID 25416956]; MYPN (BioGRID) [PMID 11309420]; NAA40 (BioGRID) [PMID 33916271]; NAXD (IntAct/BioGRID) [PMID 28514442]; NEFL (IntAct) [PMID 32814053]; NF2 (IntAct) [PMID 32814053].
NEBL interacts with NUTM1 (IntAct/BioGRID) [PMID 25416956]; PCM1 (BioGRID) [PMID 33961781]; PDGFRA (HPRD) [PMID 11297552]; PEX26 (IntAct) [PMID 32814053]; PIBF1 (BioGRID) [PMID 32296183]; PIK3R3 (IntAct/BioGRID) [PMID 32296183]; PRKAB2 (IntAct/BioGRID) [PMID 24722188]; PRRG4 (IntAct/BioGRID) [PMID 23873930]; PSEN2 (IntAct) [PMID 32814053]; QARS1 (IntAct/BioGRID) [PMID 32296183]; RDX (BioGRID) [PMID 34079125]; RET (BioGRID) [PMID 33961781]; SCLT1 (IntAct/BioGRID) [PMID 26638075]; SMURF2 (IntAct) [PMID 18157088]; SPAG5 (IntAct/BioGRID) [PMID 32296183]; SPRED1 (IntAct) [PMID 32814053]; SUMO1 (HPRD) [PMID 16443219]; TAFA5 (BioGRID) [PMID 33961781]; TJP1 (BioGRID) [PMID 34079125]; TJP2 (BioGRID) [PMID 34079125]; TRAF1 (IntAct/BioGRID) [PMID 25416956, 31515488]; TRAF2 (IntAct/BioGRID) [PMID 25416956, 31515488, 32296183]; TRIM27 (IntAct/BioGRID) [PMID 25416956]; TRIM55 (BioGRID) [PMID 18157088]; TRIM63 (IntAct/BioGRID) [PMID 18157088].
NEBL interacts with UBQLN2 (BioGRID) [PMID 33277362]; VASP (BioGRID) [PMID 34079125]; VCL (IntAct/BioGRID) [PMID 32296183]; VDAC3 (BioGRID) [PMID 31536960]; XIRP1 (BioGRID) [PMID 23985323]; XIRP2 (BioGRID) [PMID 23985323]; ZDHHC17 (IntAct/BioGRID) [PMID 24705354]; ZGPAT (IntAct/BioGRID) [PMID 26871637]; ZNF764 (IntAct/BioGRID) [PMID 28514442, 33961781]; ZYX (IntAct/BioGRID) [PMID 11423549, 15004028, 34079125].